erythrocyte maturation
Homo sapiens, Gene Ontology annotations

A developmental process, independent of morphogenetic (shape) change, that is required for an erythrocyte to attain its fully functional state.

Identifier: GO:0043249
Synonyms: RBC maturation; red blood cell maturation
Parent terms: is a cell maturation; part of erythrocyte development
Child terms with annotated genes: enucleate erythrocyte maturation (2)
Aspect: biological process
Evidence codes: IEA electronic annotation; IMP mutant phenotype; ISS sequence or structural similarity

Genes annotated directly (5):
- BAP1 (BRCA1 associated deubiquitinase 1): involved in, IEA
- G6PD (glucose-6-phosphate dehydrogenase): involved in, IMP PMID:5643703
- HEATR3 (HEAT repeat containing 3): involved in, IMP PMID:35213692
- NEMP1 (nuclear envelope integral membrane protein 1): involved in, ISS; IEA
- ZBTB7A (zinc finger and BTB domain containing 7A): involved in, IMP PMID:26816381; ISS; IEA

Further genes annotated to more specific terms (1):
- PLEK2 (pleckstrin 2)
